Relations of Homo sapiens CFP in curated interaction databases, through Pathway Commons

CFP interacts with ADAMTSL4 (IntAct) [PMID 31515488]; AZU1 (IntAct) [PMID 24355864]; B3GLCT (IntAct/BioGRID) [PMID 28514442, 33961781]; BANF2 (IntAct/BioGRID) [PMID 32296183]; C3 (IntAct/BioGRID/HPRD) [PMID 3421908, 11513971, 17051160, 24355864]; C9 (IntAct) [PMID 24355864]; CFAP206 (IntAct/BioGRID) [PMID 32296183]; CFB (BioGRID/HPRD) [PMID 3140783, 10861231, 17051160]; CFH (HPRD) [PMID 17051160]; CR1 (HPRD) [PMID 17051160]; CR2 (HPRD) [PMID 17051160]; CRBN (IntAct/BioGRID) [PMID 28514442, 33961781]; CRTAC1 (IntAct/BioGRID) [PMID 28514442, 33961781]; CTSG (IntAct) [PMID 24355864]; CYSRT1 (IntAct/BioGRID) [PMID 32296183]; DPY19L3 (IntAct/BioGRID) [PMID 28514442, 33961781]; ELANE (IntAct) [PMID 24355864]; ELAVL1 (BioGRID) [PMID 19322201]; ESR2 (BioGRID) [PMID 29509190]; FHL5 (IntAct/BioGRID) [PMID 32296183]; FKBP6 (IntAct/BioGRID) [PMID 32296183]; GEMIN4 (IntAct/BioGRID) [PMID 32296183]; GNE (IntAct/BioGRID) [PMID 32296183]; HEXIM2 (IntAct/BioGRID) [PMID 32296183]; HOXA1 (IntAct/BioGRID) [PMID 32296183].
CFP interacts with KCTD9 (IntAct/BioGRID) [PMID 32296183]; KLHL38 (IntAct/BioGRID) [PMID 32296183]; KRTAP11-1 (IntAct/BioGRID) [PMID 32296183]; KRTAP12-2 (IntAct/BioGRID) [PMID 32296183]; KRTAP3-1 (IntAct/BioGRID) [PMID 32296183]; KRTAP6-2 (IntAct/BioGRID) [PMID 32296183]; LCE1A (IntAct/BioGRID) [PMID 32296183]; LONRF1 (IntAct/BioGRID) [PMID 32296183]; LYZ (IntAct) [PMID 24355864]; MID2 (IntAct/BioGRID) [PMID 32296183]; MPO (IntAct) [PMID 24355864]; MTOR (BioGRID) [PMID 11733037]; NCR1 (IntAct) [PMID 28480349]; NEK6 (IntAct/BioGRID) [PMID 32296183]; NOXA1 (IntAct/BioGRID) [PMID 32296183]; PRKAB2 (IntAct/BioGRID) [PMID 32296183]; PRTN3 (IntAct) [PMID 24355864]; RECK (BioGRID) [PMID 32296183]; RIGI (BioGRID) [PMID 32513696]; SMARCC1 (IntAct/BioGRID) [PMID 32296183]; SNX8 (BioGRID) [PMID 33961781]; SPAG8 (IntAct/BioGRID) [PMID 32296183]; STK16 (IntAct/BioGRID) [PMID 32296183]; TRIP13 (BioGRID) [PMID 26871637]; VENTX (IntAct/BioGRID) [PMID 32296183].
CFP interacts with ZNF330 (IntAct/BioGRID) [PMID 32296183]; ZNF414 (IntAct/BioGRID) [PMID 32296183].